Compound: PD148226
Species: Homo sapiens
Database: Probes & Drugs

Targets (4):
- EP300 (EP300 lysine acetyltransferase): biochemical pActivity 5.72
- FSCN1 (fascin actin-bundling protein 1): biochemical pActivity 6.3
- KAT2A (lysine acetyltransferase 2A): biochemical pActivity 5.12
- RTT109: biochemical pActivity 5.57
